# regulation of extrinsic apoptotic signaling pathway via death domain receptors

Organism: Mus musculus
Source: Gene Ontology annotations
Aspect: biological process
Evidence codes: IEA electronic annotation; ISO sequence orthology; ISS sequence or structural similarity

Any process that modulates the frequency, rate or extent of extrinsic apoptotic signaling pathway via death domain receptors.

Genes annotated directly (3):
- Stx4a (syntaxin 4A (placental)): involved in, IEA; ISO
- Sp100 (nuclear antigen Sp100): involved in, ISS; ISO
- Fem1b (fem 1 homolog b): involved in, IEA; ISO

Genes annotated directly: involved in, ISO (4):
Csprs, Tmc8, Lgals3, Madd

Further genes annotated to more specific terms (44):
Thbs1, Tnfaip3, Serpine1, Itprip, Pmaip1, Rffl, Gsk3b, Grina, Zswim2, Icam1, Ddx3x, Bcl2l1, Faim2, Sfrp2, Hmgb2, Faim, Stk3, Tnfrsf22, Tmbim1, Gpx1, Faf1, Tnfrsf23, Dapk1, Skil, Mal,
Psen2, Trps1, Rnf34, Hgf, Atf3, Fgg, Raf1, Bmpr1b, Park7, Sfrp1, Brca1, Hmox1, Pea15a, Cflar, Fga, Fgb, Stk4, Nol3, Faiml

Identifier: GO:1902041
Parent terms: is a regulation of extrinsic apoptotic signaling pathway
Regulates: regulates extrinsic apoptotic signaling pathway via death domain receptors
Child terms with annotated genes: negative regulation of extrinsic apoptotic signaling pathway via death domain receptors (31); positive regulation of extrinsic apoptotic signaling pathway via death domain receptors (14); regulation of TRAIL-activated apoptotic signaling pathway (2)
